Disease: Ewing sarcoma
Species: Rattus norvegicus
Database: Rat Genome Database disease ontology annotations
Description: A connective tissue cancer that has material basis in neural crest cells derives from undeveloped, undifferentiated neuroectoderm.
Identifier: DOID:3369
Synonyms: ES; Ewing's family localized tumor; Ewing's Sarcoma; Ewing's sarcoma/peripheral primitive neuroectodermal tumor; Ewing's Tumor; Ewings sarcoma
Parent terms: is a sarcoma; is a connective tissue cancer
Evidence codes: ISO sequence orthology

Genes annotated directly (15):
- Ciz1 (CDKN1A interacting zinc finger protein 1): ISO from CTD PMID:17508423
- Ctr9 (CTR9 component of Paf1/RNA polymerase II complex): ISO from ClinVar PMID:25741868
- Setd2 (SET domain containing 2, histone lysine methyltransferase): ISO from ClinVar PMID:25223734
- Kdm3a (lysine demethylase 3A): ISO PMID:24362521
- Fli1 (Fli-1 proto-oncogene, ETS transcription factor): ISO from CTD PMID:11772151
- Egr2 (early growth response 2): ISO from CTD PMID:26214589
- Cd99 (CD99 molecule (Xg blood group)): ISO from ClinVar PMID:25741868
- Bcor (BCL6 co-repressor): ISO from ClinVar PMID:24805859
- Ercc2 (ERCC excision repair 2, TFIIH core complex helicase subunit): ISO from ClinVar PMID:25186949
- Med12 (mediator complex subunit 12): ISO from ClinVar PMID:21868628
- Stag2 (STAG2 cohesin complex component): ISO from ClinVar PMID:27993330
- Bap1 (BRCA1 associated deubiquitinase 1): ISO from ClinVar PMID:17576681
- Ewsr1 (EWS RNA-binding protein 1): ISO from OMIM; ISO PMID:1522903; ISO from CTD PMID:16646077
- Nf1 (neurofibromin 1): ISO from ClinVar PMID:10712197
- Ptpn11 (protein tyrosine phosphatase, non-receptor type 11): ISO from ClinVar PMID:25741868
